Gene set: cxcr1
Organism: Homo sapiens
Source: Harmonizome dataset GeneRIF Biological Term Annotations
Set type: biological term
Association: gene-biological term associations from literature-supported statements describing functions of genes
Measurement: association by literature curation
chemokine (C-X-C motif) receptor 1. The protein encoded by this gene is a member of the G-protein-coupled receptor family. This protein is a receptor for interleukin 8 (IL8). It binds to IL8 with high affinity, and transduces the signal through a G-protein activated second messenger system. Knockout studies in mice suggested that this protein inhibits embryonic oligodendrocyte precursor migration in developing spinal cord. This gene, IL8RB, a gene encoding another high affinity IL8 receptor, as well as IL8RBP, a pseudogene of IL8RB, form a gene cluster in a region mapped to chromosome 2q33-q36. [provided by RefSeq, Jul 2008] (NCBI Entrez Gene Database, 3577)

Genes (25):
AKT1 BCL2 BIRC5 CCL2 CCL5 CCR2 CCR5 CX3CR1 CXCL6 CXCL8 CXCR1 CXCR2 CXCR3 CXCR4 ELANE F2RL1 ICAM1 IL2 IL22 IL6 MMP9 PTEN PXN SERPINA1 SLC20A1
